Gene list: parasympathetic nervous system
Species: Homo sapiens
Database: Harmonizome dataset TISSUES Text-mining Tissue Protein Expression Evidence Scores
Description: One of the two divisions of the vertebrate autonomic nervous sytem. Parasympathetic nerves emerge cranially as pre-ganglionic fibres from oculomotor, facial, glossopharyngeal and vagus, and from the sacral region of the spinal cord. Most neurons are cholinergic and responses are mediated by muscarinic acetylcholine receptors. The parasympathetic system innervates, for example, salivary glands, thoracic and abdominal viscera, bladder and genitalia. (BRENDA Tissue and Enzyme Source Ontology, BTO_0001833)
Set type: tissue
Association: protein-tissue associations from automated text-mining of biomedical literature
Measurement: association by text-mining

Genes (112):
- NRTN (neurturin)
- INS (insulin)
- TAC1 (tachykinin precursor 1)
- ACHE (acetylcholinesterase (Yt blood group))
- GCG (glucagon)
- PPY (pancreatic polypeptide)
- NPS (neuropeptide S)
- VIP (vasoactive intestinal peptide)
- ZDHHC23 (zDHHC palmitoyltransferase 23)
- AMY1C (amylase alpha 1C)
- AMY1B (amylase alpha 1B)
- AMY1A (amylase alpha 1A)
- IFT122 (intraflagellar transport 122)
- NPY (neuropeptide Y)
- DBH (dopamine beta-hydroxylase)
- BCHE (butyrylcholinesterase)
- CRH (corticotropin releasing hormone)
- TMEM127 (transmembrane protein 127)
- SDHC (succinate dehydrogenase complex subunit C)
- SDHAF2 (succinate dehydrogenase complex assembly factor 2)
- GDNF (glial cell derived neurotrophic factor)
- CALCA (calcitonin related polypeptide alpha)
- MARCHF7 (membrane associated ring-CH-type finger 7)
- SDHA (succinate dehydrogenase complex flavoprotein subunit A)
- TH (tyrosine hydroxylase)
- ISCU (iron-sulfur cluster assembly enzyme)
- CHAT (choline O-acetyltransferase)
- KCNJ5 (potassium inwardly rectifying channel subfamily J member 5)
- GFRA2 (GDNF family receptor alpha 2)
- ADCYAP1 (adenylate cyclase activating polypeptide 1)
- SST (somatostatin)
- TACR3 (tachykinin receptor 3)
- EGLN1 (egl-9 family hypoxia inducible factor 1)
- GHRL (ghrelin and obestatin prepropeptide)
- SDHD (succinate dehydrogenase complex subunit D)
- SLC18A3 (solute carrier family 18 member A3)
- CHRNA4 (cholinergic receptor nicotinic alpha 4 subunit)
- CST4 (cystatin S)
- SDHB (succinate dehydrogenase complex iron sulfur subunit B)
- ACE (angiotensin I converting enzyme)
- GIP (gastric inhibitory polypeptide)
- NR1H4 (nuclear receptor subfamily 1 group H member 4)
- LEP (leptin)
- PDZD4 (PDZ domain containing 4)
- MAX (MYC associated transcriptional regulator X)
- KIF1B (kinesin family member 1B)
- VEZF1 (vascular endothelial zinc finger 1)
- STK38 (serine/threonine kinase 38)
- GNB3 (G protein subunit beta 3)
- IRX2-DT (IRX2 divergent transcript)
- PHOX2A (paired like homeobox 2A)
- BRD4 (bromodomain containing 4)
- CHRM1 (cholinergic receptor muscarinic 1)
- KNG1 (kininogen 1)
- GALP (galanin like peptide)
- RGMB (repulsive guidance molecule BMP co-receptor b)
- APLP2 (amyloid beta precursor like protein 2)
- GRP (gastrin releasing peptide)
- PLCB1 (phospholipase C beta 1)
- REN (renin)
- PDE1A (phosphodiesterase 1A)
- CCK (cholecystokinin)
- LATS2 (large tumor suppressor kinase 2)
- MAVS (mitochondrial antiviral signaling protein)
- TMEM132D (transmembrane protein 132D)
- PAF1 (PAF1 component of Paf1/RNA polymerase II complex)
- SLC18A2 (solute carrier family 18 member A2)
- MAT1A (methionine adenosyltransferase 1A)
- GFRA1 (GDNF family receptor alpha 1)
- GAL (galanin and GMAP prepropeptide)
- NPEPPS (aminopeptidase puromycin sensitive)
- MLN (motilin)
- MIR210 (microRNA 210)
- PRB3 (proline rich protein BstNI subfamily 3)
- KLK8 (kallikrein related peptidase 8)
- PON2 (paraoxonase 2)
- STX8 (syntaxin 8)
- VIPR1 (vasoactive intestinal peptide receptor 1)
- ADCY1 (adenylate cyclase 1)
- ADO (2-aminoethanethiol dioxygenase)
- CACNA1B (calcium voltage-gated channel subunit alpha1 B)
- PSENEN (presenilin enhancer, gamma-secretase subunit)
- GAN (gigaxonin)
- GUK1 (guanylate kinase 1)
- KCNJ3 (potassium inwardly rectifying channel subfamily J member 3)
- GRIA4 (glutamate ionotropic receptor AMPA type subunit 4)
- GAST (gastrin)
- TACR1 (tachykinin receptor 1)
- PTMS (parathymosin)
- TACR2 (tachykinin receptor 2)
- NPPA (natriuretic peptide A)
- SRR (serine racemase)
- GCK (glucokinase)
- JMJD6 (jumonji domain containing 6, arginine demethylase and lysine hydroxylase)
- NOS1 (nitric oxide synthase 1)
- MN1 (MN1 proto-oncogene, transcriptional regulator)
- PTGDS (prostaglandin D2 synthase)
- HEY1 (hes related family bHLH transcription factor with YRPW motif 1)
- SPMIP8 (sperm microtubule inner protein 8)
- ADRA1A (adrenoceptor alpha 1A)
- PRSS3 (serine protease 3)
- TRPC7 (transient receptor potential cation channel subfamily C member 7)
- DLK1 (delta like non-canonical Notch ligand 1)
- IVD (isovaleryl-CoA dehydrogenase)
- FLNA (filamin A)
- REL (REL proto-oncogene, NF-kB subunit)
- ADM (adrenomedullin)
- GRIA1 (glutamate ionotropic receptor AMPA type subunit 1)
- HRH1 (histamine receptor H1)
- PPP1R12A (protein phosphatase 1 regulatory subunit 12A)
- NTF4 (neurotrophin 4)
- OPRM1 (opioid receptor mu 1)
